Organism: Homo sapiens
Source: Harmonizome dataset Pathway Commons Protein-Protein Interactions
Set type: interacting protein
Association: protein-protein associations from low-throughput or high-throughput protein-protein interaction data
Measurement: association by data aggregation

Genes (643):
ABI1, ABR, ACAP2, ACSF2, ADRM1, AGK, AGO1, AGO3, ALYREF, ANAPC7, ANKFY1, ANP32A, ANP32B, ANXA6, ANXA9, AP1S1, AP2A1, AP2A2, AP2B1, AP2M1, AP3B1, AP3D1, AP3M1, AP3S1, APPL2,
ARAF, ARAP3, ARCN1, ARF6, ARFGEF1, ARFGEF2, ARFRP1, ARHGAP1, ARHGAP17, ARHGAP18, ARHGAP8, ARHGEF1, ARHGEF10L, ARHGEF2, ARHGEF26, ARL15, ARL2, ARL5A, ARL6IP1, ARL8B, ARNT, ATG3, ATP6V0C, ATP6V1A, ATP6V1B2,
ATP6V1C2, ATP6V1D, ATP6V1E1, ATP6V1H, ATR, BAIAP2, BCAP31, BCLAF1, BIN1, BLOC1S1, BLOC1S2, BLOC1S4, BNIP1, BYSL, C1QBP, CAB39, CALM1, CALR, CAPZA1, CAPZB, CASK, CDC23, CDC42, CDC42BPB, CDC42BPG,
CDC42SE2, CDIPT, CDK1, CDK11A, CDK5, CHCHD2, CHEK1, CHMP6, CHP1, CIB1, CISD2, CKAP5, CLASP2, CLCN7, CLN5, CLPB, CLTA, CMAS, COG3, COG4, COG5, COPB1, COPB2, COPE, COPZ1,
CPLX1, CSNK1D, CSNK2A1, CSNK2A2, CSNK2B, CTSA, CUX1, DAP3, DCAF1, DCTN2, DDA1, DDX1, DDX21, DDX3X, DDX5, DGKQ, DHX57, DIAPH1, DNM1L, DOCK1, DOCK5, DOP1B, DTNBP1, DUSP3, DYNC1I2,
DYNC1LI1, DYNC1LI2, DYNLL1, DYNLRB1, E2F1, ECSIT, EEF1A2, EGFR, EHD1, EHD4, EIF3A, EIF3CL, EIF3E, EIF3F, EIF3H, EIF3I, EIF3M, EIF4EBP3, ELMO3, EPB41L2, EPB41L5, EPHB2, ERBB3, ERBIN, ERGIC1,
ERGIC2, ERH, ERLIN2, EWSR1, EXOC1, EXOC2, EXOC3, EXOC4, EXOC5, EXOC6, EXOC7, EXOC8, EXPH5, FAF1, FAM151B, FERMT1, FGD3, FGD4, FIG4, FLII, FNBP1L, FNTA, GADD45GIP1, GALC, GAPVD1,
GBA1, GBF1, GDI2, GM2A, GNA11, GNAQ, GOLGA7, GOLIM4, GOLPH3, GOLPH3L, GOLT1B, GOPC, GOSR1, GOSR2, GPC4, GPRC5A, GRTP1, GSK3B, GTF2I, GTF3C3, GTPBP1, H1-2, H1-3, H2AJ, H2BC15,
H2BC21, H4C6, HADHA, HADHB, HAUS1, HAUS3, HAX1, HBA2, HGS, HIP1, HIP1R, HLA-B, HNRNPA1, HNRNPA2B1, HNRNPAB, HNRNPM, HNRNPU, HOOK1, HOOK2, HSPA1B, HSPA6, HSPA8, HTT, IL33R, ILK,
IRF9, IST1, ITCH, ITPK1, JAK1, KDM1A, KHDRBS1, KIF11, KIF5B, KLC1, KLC2, KLC4, KNTC1, LAMP1, LAMP2, LAMTOR3, LANCL1, LEMD3, LIN7C, LRBA, LSG1, LYN, MAD2L1, MAMDC2, MAP1S,
MAP2K2, MAP2K3, MAP2K4, MAPK1, MAPK13, MAPK14, MAPK3, MAPK8, MAPKAPK2, MCM2, MOB1B, MON2, MOSPD2, MRPL12, MRPL17, MRPS22, MRPS23, MRPS28, MRPS35, MTOR, MVB12A, MVP, MYH10, MYL12A, MYO6,
MYOF, NAAA, NAGLU, NAP1L1, NAPA, NAPG, NASP, NCAPG, NCSTN, NEDD1, NEK6, NEK9, NEU1, NF1, NF2, NIBAN2, NKIRAS2, NPM1, NQO2, NRAS, NSF, NUDC, OBSL1, OSBP, OSBPL11,
OSBPL3, OSBPL8, OXSR1, PABPC1, PACSIN2, PCTP, PCYOX1, PDCD4, PDS5A, PDS5B, PDZD8, PGAM5, PGGT1B, PHLDA2, PHLDA3, PICK1, PIK3R1, PIK3R4, PITPNA, PITPNM1, PLA2G4A, PLEK2, PLEKHA1, PLEKHF2, PLIN3,
PMF1, POLDIP2, POLR2C, POLR2H, PPM1B, PPP1CA, PPP1CB, PPP1CC, PPP2R1B, PPP2R2A, PPT1, PRKAA1, PRKAB1, PRKAG1, PRKAR2A, PRKDC, PRPF19, PRPF8, PSAP, PSEN1, PTK2, PTK2B, PTP4A1, PTPN1, PTPN6,
PTPN9, RAB13, RAB18, RAB1A, RAB1B, RAB20, RAB21, RAB25, RAB2A, RAB35, RAB3GAP2, RAB43, RAB5A, RAB5B, RAB7A, RAB8A, RAB9A, RABL2A, RAC1, RACK1, RALA, RALB, RANBP1, RANGAP1, RAP1A,
RAP1GDS1, RAP2B, RB1, RBX1, REPS1, RHEB, RHOA, RHOF, RHOG, RHOT1, RHOT2, RIC8A, RIN1, RINT1, RMND1, ROCK1, RPL10, RPL10A, RPL11, RPL14, RPL18, RPL18A, RPL22, RPL23, RPL23A,
RPL24, RPL27, RPL27A, RPL28, RPL29, RPL30, RPL31, RPL32, RPL36, RPL4, RPL6, RPL7, RPL8, RPLP0, RPLP2, RPS11, RPS12, RPS13, RPS14, RPS15A, RPS16, RPS19, RPS2, RPS20, RPS23,
RPS25, RPS27L, RPS3, RPS4X, RPS5, RPS6, RPS6KA1, RPS6KA3, RPS6KA4, RPS6KA5, RPS8, RPS9, RPSA, RRAS, RRAS2, RSU1, RTCB, RTRAF, RUFY1, S100A8, SACM1L, SART3, SCAMP1, SCAMP2, SCAMP3,
SCAMP4, SCARB2, SCFD2, SCYL1, SDF4, SEC22B, SEC23B, SEC31A, SEC61A1, SEC61B, SEC61G, SEL1L, SELENBP1, SEPTIN10, SEPTIN11, SEPTIN2, SEPTIN7, SEPTIN8, SEPTIN9, SERBP1, SET, SFT2D2, SGK3, SH2D3A, SH3BP1,
SH3GL2, SH3GLB1, SH3GLB2, SHD, SIGMAR1, SKIC3, SKIC8, SKP1, SLC25A4, SLC30A9, SMAD2, SMAD3, SMAD4, SMAD6, SMC1A, SMC3, SMC4, SMURF2, SNAP23, SNAP29, SNAPIN, SNF8, SNRNP200, SNRNP70, SNRPD1,
SNTB2, SNX1, SNX12, SNX13, SNX14, SNX15, SNX17, SNX2, SNX27, SNX3, SNX4, SNX5, SNX6, SNX7, SNX8, SNX9, SPC25, STAM, STARD7, STAT1, STAT3, STAT5A, STAT5B, STAT6, STEAP3,
STK38, STK39, STOML2, STX12, STX17, STX18, STX3, STX4, STX5, STX7, STXBP2, STXBP3, SUPT4H1, SYK, SYNJ2BP, TAF1, TAGLN2, TAOK1, TAOK3, TAP1, TAP2, TBC1D1, TBC1D10B, TBC1D15, TBC1D17,
TBC1D4, TBC1D9B, TCEAL1, TELO2, TGFBRAP1, THRAP3, TICAM2, TJP2, TLN1, TM9SF1, TMED10, TMED2, TMED7, TMED9, TNFAIP8, TNK1, TNRC6B, TRAPPC3, TRAPPC4, TRAPPC5, TRIM11, TRIM28, TSC1, TSG101, TSLIG3A,
TSR1, TTC19, TTI1, TUBA1A, TUBB, TUBB4B, TUBGCP2, TXLNA, UBA52, UBB, UBC, UBE2O, UBL4A, UBR4, UBR5, UNC93B1, URGCP, USE1, USO1, USP11, USP34, USP7, USP9X, VAC14, VAMP3,
VAPA, VAPB, VASP, VPS11, VPS16, VPS18, VPS25, VPS26A, VPS28, VPS29, VPS33A, VPS33B, VPS35, VPS36, VPS37B, VPS39, VPS45, VPS51, VPS52, VRK1, VTA1, WASH2P, WASHC4, WASHC5, WDFY1,
WDFY3, WDR5, WLS, WWP1, WWP2, XPO4, XPO7, XPOT, XRCC6, YBEY, YBX1, YBX3, YIF1A, YKT6, ZFPL1, ZRANB2, ZW10, ZWILCH

Gene list: TMED1
transmembrane emp24 protein transport domain containing 1. This gene belongs to the TMED (transmembrane emp24 domain-containing) protein family, which is involved in the vesicular trafficking of proteins. The protein encoded by this gene was identified by its interaction with interleukin 1 receptor-like 1 (IL1RL1) and may play a role in innate immunity. This protein lacks any similarity to other interleukin 1 ligands. Alternative splicing results in multiple transcript variants of this gene. [provided by RefSeq, Jul 2013] (NCBI Entrez Gene Database, 11018)
Link: http://www.ncbi.nlm.nih.gov/gene/11018
